chk2
Homo sapiens, Harmonizome dataset Phosphosite Textmining Biological Term Annotations

Set type: biological term
Association: protein-biological term associations by occurrence of biological term in abstracts of publications describing phosphosite on protein
Measurement: association by text-mining

Genes (53):
YWHAG, ELAVL1, PRKDC, LIG1, CDC25C, CDC25B, CEP164, MAPKAPK2, RPA2, H3-3A, AATF, CHEK2, MAPK3, CDK2, RAD17, RAD9A, JUN, TP53BP1, MAPT, USP28, CDKN1A, AVEN, MRE11, TP73, H2AX,
XRCC1, LATS2, FOXO1, H3C1, TTC5, MAPK14, ATF2, MAPK1, ATM, CDKN1C, ATR, MAP3K20, TRIM28, MDM4, NCF1, E2F1, BRCA1, SMC1A, CDC25A, NBN, TTK, CDK1, BLM, TP53, VHL,
FOXM1, CHEK1, REV3L
